Stenella frontalis: curated Gene Ontology annotations
Source: UniProt-GOA
Evidence codes: ISS sequence or structural similarity

mitochondrial inner membrane (cellular component, GO:0005743)
- MT-CYB (Cytochrome b): located in, ISS
